# XPC complex

Organism: Mus musculus
Source: Gene Ontology annotations
Aspect: cellular component
Evidence codes: IBA biological aspect of ancestor; IEA electronic annotation; ISO sequence orthology; ISS sequence or structural similarity

A nucleotide-excision repair complex that is involved in damage sensing during global genome nucleotide excision repair (GG-NER). It is part of the pre-incision (or initial recognition) complex bound to sites of DNA damage. In human, it is composed of XPC, RAD23B and CETN2.

Genes annotated directly (3):
- Cetn2 (centrin 2): part of, ISS; IEA; ISO
- Rad23b (RAD23 homolog B, nucleotide excision repair protein): part of, ISS; IEA; ISO
- Xpc (xeroderma pigmentosum, complementation group C): part of, ISS; IBA; IEA; ISO

Identifier: GO:0071942
Parent terms: is a nucleotide-excision repair complex
